nodal signaling pathway
Canis lupus familiaris, Gene Ontology annotations

The series of molecular signals initiated by nodal protein binding to an activin receptor on the surface of a target cell, and ending with the regulation of a downstream cellular process, e.g. transcription.

Identifier: GO:0038092
Synonyms: nodal signaling; nodal signalling pathway
Parent terms: is a activin receptor signaling pathway
Aspect: biological process
Evidence codes: IBA biological aspect of ancestor; IEA electronic annotation

Genes annotated directly (3):
- LOC609557: involved in, IBA; IEA
- CRIPTO (cripto, EGF-CFC family member): involved in, IBA
- LOC111092907 (teratocarcinoma-derived growth factor 1-like): involved in, IBA

Genes annotated directly: involved in, IEA (4):
ACVR1B, NODAL, NOG, CITED2
